Gene list: Toll Like Receptor TLR6:TLR2 Cascade
Species: Homo sapiens
Database: Harmonizome dataset Reactome Pathways 2024
Link: https://reactome.org/PathwayBrowser/#/R-HSA-168188
Set type: pathway
Association: protein-pathway associations from curated pathways
Measurement: association by literature curation

Genes (112):
AGER ALPK1 APP ATF1 ATF2 BTK BTRC CASP8 CD14 CD36 CHUK CREB1 CUL1 DUSP3 DUSP4 DUSP6 DUSP7 ECSIT ELK1 FBXW11 FGA FGB FGG FOS HMGB1
IKBIP IKBKB IKBKG IRAK1 IRAK2 IRAK3 IRAK4 JUN LRRC14 LY96 MAP2K1 MAP2K3 MAP2K4 MAP2K6 MAP2K7 MAP3K1 MAP3K7 MAP3K8 MAPK1 MAPK10 MAPK11 MAPK14 MAPK3 MAPK7 MAPK8
MAPK9 MAPKAPK2 MAPKAPK3 MEF2A MEF2C MYD88 N4BP1 NFKB1 NFKB2 NFKBIA NFKBIB NKIRAS1 NKIRAS2 NLRC5 NLRX1 NOD1 NOD2 PELI1 PELI2 PELI3 PPP2CA PPP2CB PPP2R1A PPP2R1B PPP2R5D
RELA RIPK2 RPS27A RPS6KA1 RPS6KA2 RPS6KA3 RPS6KA5 S100A1 S100A12 S100A8 S100A9 S100B SAA1 SIGIRR SKP1 SOCS1 TAB1 TAB2 TAB3 TIFA TIRAP TLR1 TLR2 TLR4 TLR6
TNIP2 TP53 TRAF2 TRAF6 UBA52 UBB UBC UBE2N UBE2V1 USP14 USP18 VRK3
